HK2 (Homo sapiens): relations recorded in curated interaction databases

HK2 interacts with AAR2 (BioGRID) [PMID 28515276]; ACE2 (BioGRID) [PMID 36057605]; AKAP1 (BioGRID) [PMID 34079125]; ALDH3B1 (BioGRID) [PMID 33961781]; ARIH2 (BioGRID) [PMID 22863883]; ARL4D (BioGRID) [PMID 33961781]; BRCA1 (BioGRID) [PMID 34591612]; BUB3 (BioGRID) [PMID 26344197]; C15orf48 (BioGRID) [PMID 27499296]; CCNF (BioGRID) [PMID 36114006]; CFTR (IntAct) [PMID 36012204]; CLEC16A (BioGRID) [PMID 36538041]; CNBP (BioGRID) [PMID 26344197]; COQ9 (BioGRID) [PMID 27499296]; COX14 (IntAct/BioGRID) [PMID 29568061]; CTBP2 (BioGRID) [PMID 30585266]; CUL3 (IntAct/BioGRID) [PMID 21145461, 35563538]; DHDH (BioGRID) [PMID 33961781]; EGFR (BioGRID) [PMID 24797263]; EGLN3 (BioGRID) [PMID 26972000]; ELAVL1 (BioGRID) [PMID 19322201]; EMC4 (BioGRID) [PMID 27342126]; ENO1 (IntAct/BioGRID) [PMID 23414517]; EP300 (BioGRID) [PMID 33742100]; EXD2 (BioGRID) [PMID 32877691].
HK2 interacts with FBXO2 (BioGRID) [PMID 33961781]; FBXO6 (BioGRID) [PMID 22268729]; FIS1 (BioGRID) [PMID 32877691]; FNTA (BioGRID) [PMID 22863883]; FOXB1 (IntAct/BioGRID) [PMID 25609649]; FOXH1 (IntAct/BioGRID) [PMID 25609649]; FOXI2 (IntAct/BioGRID) [PMID 25609649]; FOXL1 (IntAct/BioGRID) [PMID 25609649]; FOXL2 (IntAct/BioGRID) [PMID 25609649]; H2AZ2 (BioGRID) [PMID 22863883]; HEXB (BioGRID) [PMID 22863883]; HK1 (IntAct/BioGRID) [PMID 28514442, 33961781]; HK3 (IntAct/BioGRID) [PMID 28514442, 33961781]; HSCB (IntAct/BioGRID) [PMID 28380382]; HSP90AA1 (IntAct/BioGRID) [PMID 26496610]; HYOU1 (BioGRID) [PMID 26344197]; IGFBP4 (BIND) [PMID 11068878]; INF2 (BioGRID) [PMID 33961781]; IPO13 (BioGRID) [PMID 35271311]; IPO5 (BioGRID) [PMID 22863883]; IRF3 (IntAct/BioGRID) [PMID 25609649]; IRF7 (IntAct/BioGRID) [PMID 30833792]; ITGA4 (BioGRID) [PMID 22623428]; KCNQ1OT1 (BioGRID) [PMID 32564010]; KIF14 (BioGRID) [PMID 31586073].
HK2 interacts with LMBR1L (BioGRID) [PMID 31073040]; LOXL2 (BioGRID) [PMID 31409639]; LRRK2 (IntAct) [PMID 31046837]; LYPD4 (BioGRID) [PMID 33961781]; MAGEA12 (IntAct/BioGRID) [PMID 25416956]; MAGEA3 (BioGRID) [PMID 31267705]; MARCHF8 (BioGRID) [PMID 36064706]; MARS1 (BioGRID) [PMID 26344197]; MGST3 (IntAct/BioGRID) [PMID 29568061]; MTCH1 (BioGRID) [PMID 32877691]; MTCH2 (BioGRID) [PMID 32877691]; MYC (BioGRID) [PMID 29467282]; NAGK (BioGRID) [PMID 35831314]; NDUFA4 (BioGRID) [PMID 27499296]; NTRK1 (BioGRID) [PMID 25921289]; NUBP1 (BioGRID) [PMID 22863883]; NUDCD3 (BioGRID) [PMID 22939629]; OCIAD1 (BioGRID) [PMID 32877691]; OPTN (BioGRID) [PMID 31723608]; OTULIN (BioGRID) [PMID 31504727]; PARP1 (BioGRID) [PMID 35013556]; PDLIM1 (BioGRID) [PMID 22863883]; PLEKHA4 (BioGRID) [PMID 31091453]; POLR3E (BioGRID) [PMID 35271311]; PPME1 (BioGRID) [PMID 26344197].
HK2 interacts with PRKCE (BioGRID/HPRD) [PMID 12663490]; PRKN (BioGRID) [PMID 23503661, 35256949, 35509820]; PROM1 (BioGRID) [PMID 35975322]; PTGDS (BIND/HPRD) [PMID 11068878]; PXMP2 (BioGRID) [PMID 34079125]; PYGL (BioGRID) [PMID 22863883]; RAD18 (IntAct/BioGRID) [PMID 26496610]; RHOT2 (BioGRID) [PMID 32877691]; RMC1 (IntAct/BioGRID) [PMID 33144569]; SAG (BioGRID) [PMID 32564010]; SEMA4C (BioGRID) [PMID 33961781]; SEPTIN10 (BioGRID) [PMID 26344197]; SEPTIN6 (BioGRID) [PMID 26344197]; SKIC8 (BioGRID) [PMID 22863883]; SLC15A3 (IntAct/BioGRID) [PMID 30833792]; SLC16A11 (IntAct) [PMID 28666119]; SLC2A4 (BioGRID/HPRD) [PMID 16396496]; SMAD4 (BioGRID) [PMID 31932471]; SRM (BioGRID) [PMID 26344197]; STAU1 (BioGRID) [PMID 30948266]; SUMO2 (BioGRID) [PMID 32786267]; TBCB (BioGRID) [PMID 26344197]; TES (BioGRID) [PMID 28378594]; TIGAR (IntAct/DIP/BioGRID) [PMID 23185017]; TMA16 (BioGRID) [PMID 35271311].
HK2 interacts with TOMM20 (IntAct/BioGRID) [PMID 29568061]; TOMM22 (IntAct/BioGRID) [PMID 29568061]; TPP2 (BioGRID) [PMID 26344197]; TRIM67 (BioGRID) [PMID 36215168]; TWIST1 (BioGRID) [PMID 34378321]; UBQLN1 (IntAct/BioGRID/HPRD) [PMID 16189514, 25416956]; UBQLN4 (IntAct/BioGRID/HPRD) [PMID 16713569]; VCAM1 (IntAct) [PMID 22623428]; VDAC1 (BioGRID) [PMID 32021252, 35271311]; VDAC3 (BioGRID) [PMID 35271311]; VIRMA (BioGRID) [PMID 29507755]; WWOX (BioGRID) [PMID 30619736]; XPO5 (BioGRID) [PMID 35831314]; ZBTB17 (BIND/HPRD) [PMID 11068878]; ZDHHC5 (IntAct) [PMID 31402609]; ZRANB1 (BioGRID) [PMID 35944360].